craniosynostosis
Homo sapiens, Harmonizome dataset DISEASES Text-mining Gene-Disease Association Evidence Scores

A synostosis that results_in premature fusion located_in skull. (Human Disease Ontology, DOID_2340)

Set type: disease
Association: gene-disease associations from automated text-mining of biomedical literature
Measurement: association by text-mining

Genes (180):
FGFR2, FGFR3, MSX2, FGFR1, TWIST1, NELL1, EFNB1, ARID1B, RUNX2, RAB23, FGF1, ALX4, IL11RA, FGF10, IHH, TGFB3, RPS6KB2, NOG, FGFR4, C1QTNF3, BMP2, POR, NCOA1, DLX5, RECQL4,
MSX1, PJA1, BMP4, TULP4, GLI3, FGF9, PTER, FGF2, FGF4, FUZ, ALPL, TGFBR2, TINAGL1, FGFRL1, EFNA4, ALPG, ALPP, WDR35, MEGF8, CYP51A1, BMP3, FBN1, AXIN2, FGF7, TGFB2,
TGFBR1, CYP21A2, BGLAP, BARX2, COLEC11, TGFB1, FRS2, MMP23B, SP7, GDF7, SHH, ASXL3, MNX1, FGF8, RLIM, FGF3, NUDT6, IBSP, FZR1, CER1, PCYT1B, WIPF1, TWIST2, TCF12, FGF18,
IGF1R, GPC3, PTCH1, ADAMTSL4, ALX3, ALX1, MIR4315-1, MIR4315-2, WIF1, SPP1, CYP17A1, STARD8, PART1, VPREB1, FNDC3B, COL2A1, OGN, BMP7, PYGO2, KIF7, CYP19A1, CASS4, PHEX, SPRY1, PRRX1,
RARRES1, SOX9, STRC, STRCP1, FREM1, EFNA2, ESRP1, SPTA1, SH3PXD2B, BBS9, CTSK, PDE1C, AKAP5, BGN, CYP26B1, DEFA1B, DEFA1, HMX2, PTPRO, USB1, JAG1, FGF6, IRF6, IGF2BP3, DLX4,
CDON, CNTN4, CHST3, DCN, STRA6, EP300, TSHR, ABCC9, GRB2, PIK3R2, SHOC2, PLS3, KIF3A, SOX6, AMBN, ADO, GNPTAB, WWTR1, TP63, GDF6, LAX1, KARS1, LHX3, CYFIP2, GPC1,
OFD1, MCM5, ZFX, HOPX, CKAP5, TCOF1, SATB2, PTPRZ1, RHOA, ANKH, MASP1, KLF10, RBP4, TCF3, ANXA3, MECOM, EPHB3, CYP26A1, PAX9, SMAD2, ACVR1, MCPH1, FMN1, FGR, FN1,
NEFM, LORICRIN, CKM, GYPE, PGRMC1
